Organism: Homo sapiens
Source: Human Phenotype Ontology gene annotations

Genes with this phenotype in their diseases (145):
- PIK3C2A (phosphatidylinositol-4-phosphate 3-kinase catalytic subunit type 2 alpha): Oculoskeletodental syndrome (ORPHA:557003, frequent)
- CYP11B1 (cytochrome P450 family 11 subfamily B member 1): Familial hyperaldosteronism type I (ORPHA:403, occasional)
- MLX (MAX dimerization protein MLX): Takayasu arteritis (ORPHA:3287, occasional)
- CCM2 (CCM2 scaffold protein): cerebral cavernous malformation 2 (OMIM:603284)
- TREX1 (three prime repair exonuclease 1): retinal vasculopathy with cerebral leukoencephalopathy and systemic manifestations (OMIM:192315)
- GTF2I (general transcription factor IIi): Williams syndrome (ORPHA:904, frequent)
- ZAP70 (zeta chain of T cell receptor associated protein kinase 70): Combined immunodeficiency due to ZAP70 deficiency (ORPHA:911, occasional)
- TLL1 (tolloid like 1): Atrial septal defect, ostium secundum type (ORPHA:99103, very rare)
- F5 (coagulation factor V): cerebral infarction (OMIM:601367)
- ATRX (ATRX chromatin remodeler): Cushing disease (ORPHA:96253, occasional)
- CST3 (cystatin C): ACys amyloidosis (OMIM:105150); ACys amyloidosis (ORPHA:100008, very frequent); autosomal dominant adult-onset leukodystrophy without amyloid angiopathy (OMIM:621214, 1/1)
- PSEN1 (presenilin 1): Progressive non-fluent aphasia (ORPHA:100070)
- RFC2 (replication factor C subunit 2): Williams syndrome (ORPHA:904, frequent)
- MYPN (myopalladin): Familial isolated restrictive cardiomyopathy (ORPHA:75249, very rare)
- PCNT (pericentrin): Microcephalic osteodysplastic primordial dwarfism type II (ORPHA:2637, occasional)
- F8 (coagulation factor VIII): X-Linked Thrombophilia due to Factor VIII Defect (OMIM:301071, 1/1)
- SCN5A (sodium voltage-gated channel alpha subunit 5): familial atrial fibrillation 10 (OMIM:614022, 3/6); dilated cardiomyopathy 1E (OMIM:601154, 6/21)
- ASS1 (argininosuccinate synthase 1): citrullinemia type I (OMIM:215700, occasional)
- METTL27 (methyltransferase like 27): Williams syndrome (ORPHA:904, frequent)
- B3GALT6 (beta-1,3-galactosyltransferase 6): B3GALT6-related spondylodysplastic Ehlers-Danlos syndrome (ORPHA:536467, occasional)
- ELN (elastin): Williams syndrome (ORPHA:904, frequent); Williams-Beuren syndrome (OMIM:194050, very rare); Familial thoracic aortic aneurysm and aortic dissection (ORPHA:91387, occasional)
- TMEM106B (transmembrane protein 106B): Progressive non-fluent aphasia (ORPHA:100070)
- ABCC6 (ATP binding cassette subfamily C member 6): Generalized arterial calcification of infancy (ORPHA:51608, very rare); autosomal recessive inherited pseudoxanthoma elasticum (OMIM:264800, 3/67); Pseudoxanthoma elasticum (ORPHA:758, occasional)
- BUD23 (BUD23 rRNA methyltransferase and ribosome maturation factor): Williams syndrome (ORPHA:904, frequent)
- DNAJC30 (DnaJ heat shock protein family (Hsp40) member C30): Williams syndrome (ORPHA:904, frequent)
- TGFBR1 (transforming growth factor beta receptor 1): Familial thoracic aortic aneurysm and aortic dissection (ORPHA:91387, occasional)
- PLIN1 (perilipin 1): PLIN1-related familial partial lipodystrophy (OMIM:613877, 1/3)
- SNAP29 (synaptosome associated protein 29): CEDNIK syndrome (ORPHA:66631, occasional)
- EIF4H (eukaryotic translation initiation factor 4H): Williams syndrome (ORPHA:904, frequent)
- MMACHC (metabolism of cobalamin associated C): Methylmalonic acidemia with homocystinuria, type cblC (ORPHA:79282, very rare)
- NPPA (natriuretic peptide A): atrial standstill 2 (OMIM:615745)
- STX1A (syntaxin 1A): Williams syndrome (ORPHA:904, frequent)
- FKBP6 (FKBP prolyl isomerase family member 6 (inactive)): Williams syndrome (ORPHA:904, frequent)
- SPOUT1 (SPOUT domain containing methyltransferase 1): neurodevelopmental disorder with poor growth, seizures, and brain abnormalities (OMIM:621154, 1/1)
- MAPT (microtubule associated protein tau): Progressive non-fluent aphasia (ORPHA:100070)
- GYS1 (glycogen synthase 1): glycogen storage disease due to muscle and heart glycogen synthase deficiency (OMIM:611556)
- FBN1 (fibrillin 1): Familial thoracic aortic aneurysm and aortic dissection (ORPHA:91387, occasional)
- MYLK (myosin light chain kinase): Familial thoracic aortic aneurysm and aortic dissection (ORPHA:91387, occasional)
- PNP (purine nucleoside phosphorylase): Purine nucleoside phosphorylase deficiency (ORPHA:760, very rare)
- IL12B (interleukin 12B): Takayasu arteritis (ORPHA:3287, occasional)
- LOX (lysyl oxidase): Familial thoracic aortic aneurysm and aortic dissection (ORPHA:91387, occasional)
- TBL2 (transducin beta like 2): Williams syndrome (ORPHA:904, frequent)
- TREM2 (triggering receptor expressed on myeloid cells 2): Progressive non-fluent aphasia (ORPHA:100070)
- F2 (coagulation factor II, thrombin): cerebral infarction (OMIM:601367)
- THSD4 (thrombospondin type 1 domain containing 4): Familial thoracic aortic aneurysm and aortic dissection (ORPHA:91387, occasional)
- TGFB2 (transforming growth factor beta 2): Familial thoracic aortic aneurysm and aortic dissection (ORPHA:91387, occasional)
- ANO1 (anoctamin 1): moyamoya disease 7 (OMIM:620687)
- CPS1 (carbamoyl-phosphate synthase 1): carbamoyl phosphate synthetase I deficiency disease (OMIM:237300, occasional)
- TGFB3 (transforming growth factor beta 3): Familial thoracic aortic aneurysm and aortic dissection (ORPHA:91387, occasional)
- GNAQ (G protein subunit alpha q): Sturge-Weber syndrome (ORPHA:3205, frequent)
- OTC (ornithine transcarbamylase): ornithine carbamoyltransferase deficiency (OMIM:311250, occasional)
- EMILIN1 (elastin microfibril interfacer 1): arterial tortuosity-bone fragility syndrome (OMIM:620908, 1/6)
- FLNA (filamin A): heterotopia, periventricular, X-linked dominant (OMIM:300049, 3/11)
- SOX17 (SRY-box transcription factor 17): primary pulmonary hypertension 7 (OMIM:621248, 1/3)
- FOXE3 (forkhead box E3): Familial thoracic aortic aneurysm and aortic dissection (ORPHA:91387, occasional)
- CITED2 (Cbp/p300 interacting transactivator with ED-rich tail 2): Atrial septal defect, sinus venosus type (ORPHA:99105, very rare); Atrial septal defect, ostium secundum type (ORPHA:99103, very rare)
- SMAD2 (SMAD family member 2): Familial thoracic aortic aneurysm and aortic dissection (ORPHA:91387, occasional)
- CLIP2 (CAP-Gly domain containing linker protein 2): Williams syndrome (ORPHA:904, frequent)
- HSD11B2 (hydroxysteroid 11-beta dehydrogenase 2): Apparent mineralocorticoid excess (ORPHA:320, occasional)
- NAGS (N-acetylglutamate synthase): Hyperammonemia due to N-acetylglutamate synthase deficiency (ORPHA:927, very rare)
- ADAMTS13 (ADAM metallopeptidase with thrombospondin type 1 motif 13): congenital thrombotic thrombocytopenic purpura (OMIM:274150, 25/120)
- NOTCH3 (notch receptor 3): cerebral arteriopathy, autosomal dominant, with subcortical infarcts and leukoencephalopathy, type 1 (OMIM:125310, 7/9); CADASIL (ORPHA:136, frequent); autosomal recessive cerebral arteriopathy with subcortical infarcts and leukoencephalopathy 1 (OMIM:621295, 3/4)
- JAG1 (jagged canonical Notch ligand 1): Alagille syndrome due to a JAG1 point mutation (OMIM:118450)
- GRN (granulin precursor): Progressive non-fluent aphasia (ORPHA:100070)
- SNORD118 (small nucleolar RNA, C/D box 118): Leukoencephalopathy with calcifications and cysts (ORPHA:542310, occasional)
- MAT2A (methionine adenosyltransferase 2A): Familial thoracic aortic aneurysm and aortic dissection (ORPHA:91387, occasional)
- NR3C1 (nuclear receptor subfamily 3 group C member 1): Generalized glucocorticoid resistance syndrome (ORPHA:786, very rare); Cushing disease (ORPHA:96253, occasional)
- GATA4 (GATA binding protein 4): Atrial septal defect, ostium secundum type (ORPHA:99103, very rare)
- MTHFR (methylenetetrahydrofolate reductase): Homocystinuria due to methylene tetrahydrofolate reductase deficiency (ORPHA:395, very rare); homocystinuria due to methylene tetrahydrofolate reductase deficiency (OMIM:236250)
- MMUT (methylmalonyl-CoA mutase): Vitamin B12-unresponsive methylmalonic acidemia type mut- (ORPHA:79312, occasional)
- NIT1 (nitrilase 1): brain small vessel disease 4 (OMIM:621313, 2/3)
- FLNC (filamin C): hypertrophic cardiomyopathy 26 (OMIM:617047, 2/8); Familial isolated restrictive cardiomyopathy (ORPHA:75249, very rare)
- PRKG1 (protein kinase cGMP-dependent 1): Familial thoracic aortic aneurysm and aortic dissection (ORPHA:91387, occasional)
- GLA (galactosidase alpha): Fabry disease (ORPHA:324, occasional)
- FHOD3 (formin homology 2 domain containing 3): cardiomyopathy, familial hypertrophic, 28 (OMIM:619402, 5/64)
- GATA6 (GATA binding protein 6): Atrial septal defect, ostium secundum type (ORPHA:99103, very rare)
- TPP2 (tripeptidyl peptidase 2): Autoimmune hemolytic anemia-autoimmune thrombocytopenia-primary immunodeficiency syndrome due to TPP2 deficiency (ORPHA:444463, very frequent)
- BAZ1B (bromodomain adjacent to zinc finger domain 1B): Williams syndrome (ORPHA:904, frequent)
- HLA-B (major histocompatibility complex, class I, B): Takayasu arteritis (ORPHA:3287, occasional)
- ENPP1 (ectonucleotide pyrophosphatase/phosphodiesterase 1): Generalized arterial calcification of infancy (ORPHA:51608, very rare); Pseudoxanthoma elasticum (ORPHA:758, occasional)
- LIMK1 (LIM domain kinase 1): Williams syndrome (ORPHA:904, frequent)
- NKX2-5 (NK2 homeobox 5): Atrial septal defect, ostium secundum type (ORPHA:99103, very rare)
- GTF2IRD1 (GTF2I repeat domain containing 1): Williams syndrome (ORPHA:904, frequent)
- AGXT (alanine--glyoxylate aminotransferase): Primary hyperoxaluria type 1 (ORPHA:93598, very rare)
- PRKAR1A (protein kinase cAMP-dependent type I regulatory subunit alpha): Carney complex (ORPHA:1359, occasional)
- TNNI3 (troponin I3, cardiac type): Familial isolated restrictive cardiomyopathy (ORPHA:75249, very rare)
- USP8 (ubiquitin specific peptidase 8): Cushing disease (ORPHA:96253, occasional)
- TNNT2 (troponin T2, cardiac type): Familial isolated restrictive cardiomyopathy (ORPHA:75249, very rare)
- MYH11 (myosin heavy chain 11): aortic aneurysm, familial thoracic 4 (OMIM:132900, 3/20); Familial aortic dissection (ORPHA:229, occasional); Familial thoracic aortic aneurysm and aortic dissection (ORPHA:91387, occasional)
- DYRK1B (dual specificity tyrosine phosphorylation regulated kinase 1B): abdominal obesity-metabolic syndrome 3 (OMIM:615812, 3/27)
- MYH6 (myosin heavy chain 6): Atrial septal defect, ostium secundum type (ORPHA:99103, very rare)
- ALOX5AP (arachidonate 5-lipoxygenase activating protein): cerebral infarction (OMIM:601367)
- LMNA (lamin A/C): Hutchinson-Gilford progeria syndrome (ORPHA:740, occasional)
- SMAD3 (SMAD family member 3): Familial thoracic aortic aneurysm and aortic dissection (ORPHA:91387, occasional)
- ACAD9 (acyl-CoA dehydrogenase family member 9): acyl-CoA dehydrogenase 9 deficiency (OMIM:611126)
- VHL (von Hippel-Lindau tumor suppressor): Chuvash polycythemia (OMIM:263400); Von Hippel-Lindau disease (ORPHA:892, occasional)
- PIGA (phosphatidylinositol glycan anchor biosynthesis class A): Paroxysmal nocturnal hemoglobinuria (ORPHA:447, occasional)
- TGFBR2 (transforming growth factor beta receptor 2): Familial thoracic aortic aneurysm and aortic dissection (ORPHA:91387, occasional)
- MLXIPL (MLX interacting protein like): Williams-Beuren syndrome (OMIM:194050, very rare)
- XYLT1 (xylosyltransferase 1): autosomal recessive inherited pseudoxanthoma elasticum (OMIM:264800, 3/67)
- CCND1 (cyclin D1): Von Hippel-Lindau disease (ORPHA:892, occasional)
- XYLT2 (xylosyltransferase 2): autosomal recessive inherited pseudoxanthoma elasticum (OMIM:264800, 3/67)
- MYBPC3 (myosin binding protein C3): hypertrophic cardiomyopathy 4 (OMIM:115197, 1/12)
- EFEMP2 (EGF-like fibulin extracellular matrix protein 2): cutis laxa, autosomal recessive, type 1B (OMIM:614437, 1/3); Familial thoracic aortic aneurysm and aortic dissection (ORPHA:91387, occasional)
- MYD88 (MYD88 innate immune signal transduction adaptor): Waldenström macroglobulinemia (ORPHA:33226, occasional)
- TANGO2 (transport and golgi organization 2 homolog): Recurrent metabolic encephalomyopathic crises-rhabdomyolysis-cardiac arrhythmia-intellectual disability syndrome (ORPHA:480864, occasional)
- ZMPSTE24 (zinc metallopeptidase STE24): Hutchinson-Gilford progeria syndrome (ORPHA:740, occasional)
- ACTA2 (actin alpha 2, smooth muscle): Familial thoracic aortic aneurysm and aortic dissection (ORPHA:91387, occasional)
- ACTC1 (actin alpha cardiac muscle 1): Atrial septal defect, ostium secundum type (ORPHA:99103, very rare)
- TRPV6 (transient receptor potential cation channel subfamily V member 6): hyperparathyroidism, transient neonatal (OMIM:618188, 1/6)
- VCP (valosin containing protein): Progressive non-fluent aphasia (ORPHA:100070)
- PDE11A (phosphodiesterase 11A): Carney complex (ORPHA:1359, occasional)
- HEY2 (hes related family bHLH transcription factor with YRPW motif 2): Familial thoracic aortic aneurysm and aortic dissection (ORPHA:91387, occasional)
- GGCX (gamma-glutamyl carboxylase): body skin hyperlaxity due to vitamin K-dependent coagulation factor deficiency (OMIM:610842, 1/1)
- BRAF (B-Raf proto-oncogene, serine/threonine kinase): Cushing disease (ORPHA:96253, occasional)
- CHMP2B (charged multivesicular body protein 2B): Progressive non-fluent aphasia (ORPHA:100070)
- SMARCAL1 (SNF2 related chromatin remodeling annealing helicase 1): Schimke immuno-osseous dysplasia (ORPHA:1830, frequent); Schimke immuno-osseous dysplasia (OMIM:242900, 1/2)
- ALPK3 (alpha kinase 3): cardiomyopathy, familial hypertrophic 27 (OMIM:618052, 1/1)
- JAK2 (Janus kinase 2): Polycythemia vera (ORPHA:729, occasional)
- CDH23 (cadherin related 23): Cushing disease (ORPHA:96253, occasional)
- HTRA1 (HtrA serine peptidase 1): Cerebral autosomal recessive arteriopathy-subcortical infarcts-leukoencephalopathy (ORPHA:199354, occasional); cerebral arteriopathy, autosomal dominant, with subcortical infarcts and leukoencephalopathy, type 2 (OMIM:616779, 6/11); cerebral arteriopathy, autosomal recessive, with subcortical infarcts and leukoencephalopathy 2 (OMIM:600142, 3/7)
- HBB (hemoglobin subunit beta): sickle cell disease (OMIM:603903)
- SLC19A2 (solute carrier family 19 member 2): Thiamine-responsive megaloblastic anemia syndrome (ORPHA:49827, occasional); thiamine-responsive megaloblastic anemia syndrome (OMIM:249270, occasional)
- TNXB (tenascin XB): Classical-like Ehlers-Danlos syndrome type 1 (ORPHA:230839, occasional)
- MECP2 (methyl-CpG binding protein 2): X-linked intellectual disability-psychosis-macroorchidism syndrome (ORPHA:3077, occasional)
- NF1 (neurofibromin 1): 17q11 microdeletion syndrome (ORPHA:97685, occasional)
- TMEM270 (transmembrane protein 270): Williams syndrome (ORPHA:904, frequent)
- ADA2 (adenosine deaminase 2): Sneddon syndrome (OMIM:182410, 1/1); deficiency of adenosine deaminase 2 (OMIM:615688, 12/15)
- TP53 (tumor protein p53): Cushing disease (ORPHA:96253, occasional)
- ERCC8 (ERCC excision repair 8, CSA ubiquitin ligase complex subunit): Cockayne syndrome type 3 (ORPHA:90324, very rare)
- KIF20A (kinesin family member 20A): Familial isolated restrictive cardiomyopathy (ORPHA:75249, very rare)
- CBS (cystathionine beta-synthase): classic homocystinuria (OMIM:236200)
- SMAD4 (SMAD family member 4): juvenile polyposis/hereditary hemorrhagic telangiectasia syndrome (OMIM:175050, 2/14); Familial thoracic aortic aneurysm and aortic dissection (ORPHA:91387, occasional)
- USP48 (ubiquitin specific peptidase 48): Cushing disease (ORPHA:96253, occasional)
- GUCY1A1 (guanylate cyclase 1 soluble subunit alpha 1): Moyamoya disease with early-onset achalasia (ORPHA:401945, obligate)
- MFAP5 (microfibril associated protein 5): Familial thoracic aortic aneurysm and aortic dissection (ORPHA:91387, occasional)
- TBX20 (T-box transcription factor 20): Atrial septal defect, ostium secundum type (ORPHA:99103, very rare)
- MYH7 (myosin heavy chain 7): Ebstein malformation of the tricuspid valve (ORPHA:1880, very rare)
- GTF2IRD2 (GTF2I repeat domain containing 2): Williams syndrome (ORPHA:904, frequent)
- TTR (transthyretin): ATTRV122I amyloidosis (ORPHA:85451, occasional)
- NCF1 (neutrophil cytosolic factor 1): Williams syndrome (ORPHA:904, frequent)
- VPS37D (VPS37D subunit of ESCRT-I): Williams syndrome (ORPHA:904, frequent)
- CYP11B2 (cytochrome P450 family 11 subfamily B member 2): Familial hyperaldosteronism type I (ORPHA:403, occasional)
- APP (amyloid beta precursor protein): ABeta amyloidosis, Italian type (ORPHA:324713, very frequent); ABetaL34V amyloidosis (ORPHA:324703, very frequent); ABeta amyloidosis, Iowa type (ORPHA:324708, very frequent); 2 more
- ERCC6 (ERCC excision repair 6, chromatin remodeling factor): Cockayne syndrome type 3 (ORPHA:90324, very rare)

Genes in whose patients this phenotype was looked for and not seen (1):
- GUK1 (guanylate kinase 1): mitochondrial DNA depletion syndrome-21 (OMIM:621071, 0/1)

Further genes annotated to more specific terms (56):
- ACTB (actin beta)
- ACTG1 (actin gamma 1)
- ACVRL1 (activin A receptor like type 1)
- AMACR (alpha-methylacyl-CoA racemase)
- ANGPTL6 (angiopoietin like 6)
- ARHGEF15 (Rho guanine nucleotide exchange factor 15)
- BRCC3 (BRCA1/BRCA2-containing complex subunit 3)
- CALR (calreticulin)
- COL3A1 (collagen type III alpha 1 chain)
- COL4A1 (collagen type IV alpha 1 chain)
- COLGALT1 (collagen beta(1-O)galactosyltransferase 1)
- DPAGT1 (dolichyl-phosphate N-acetylglucosaminephosphotransferase 1)
- DPM3 (dolichyl-phosphate mannosyltransferase subunit 3, regulatory)
- ENG (endoglin)
- GDF2 (growth differentiation factor 2)
- GNB2 (G protein subunit beta 2)
- KRAS (KRas proto-oncogene, GTPase)
- LIG3 (DNA ligase 3)
- LRPPRC (leucine rich pentatricopeptide repeat containing)
- MPL (MPL proto-oncogene, thrombopoietin receptor)
- MT-CO1 (mitochondrially encoded cytochrome c oxidase I)
- MT-CO2 (mitochondrially encoded cytochrome c oxidase II)
- MT-CO3 (mitochondrially encoded cytochrome c oxidase III)
- MT-CYB (mitochondrially encoded cytochrome b)
- MT-ND1 (mitochondrially encoded NADH dehydrogenase 1)
- MT-ND4 (mitochondrially encoded NADH dehydrogenase 4)
- MT-ND5 (mitochondrially encoded NADH dehydrogenase 5)
- MT-ND6 (mitochondrially encoded NADH dehydrogenase 6)
- MT-TC (mitochondrially encoded tRNA cysteine)
- MT-TF (mitochondrially encoded tRNA phenylalanine)
- MT-TH (mitochondrially encoded tRNA histidine)
- MT-TK (mitochondrially encoded tRNA lysine)
- MT-TL1 (mitochondrially encoded tRNA leucine 1 (UUA/G))
- MT-TL2 (mitochondrially encoded tRNA leucine 2 (CUN))
- MT-TQ (mitochondrially encoded tRNA glutamine)
- MT-TS1 (mitochondrially encoded tRNA serine 1 (UCN))
- MT-TS2 (mitochondrially encoded tRNA serine 2 (AGU/C))
- MT-TV (mitochondrially encoded tRNA valine)
- MT-TW (mitochondrially encoded tRNA tryptophan)
- NAGA (alpha-N-acetylgalactosaminidase)
- NDUFA8 (NADH:ubiquinone oxidoreductase subunit A8)
- NOS3 (nitric oxide synthase 3)
- PMM2 (phosphomannomutase 2)
- PRNP (prion protein (Kanno blood group))
- RFT1 (RFT1 glycolipid translocator homolog)
- RNF213 (ring finger protein 213)
- SH2B3 (SH2B adaptor protein 3)
- SLC2A10 (solute carrier family 2 member 10)
- SON (SON DNA and RNA binding protein)
- STIM1 (stromal interaction molecule 1)
- TET2 (tet methylcytosine dioxygenase 2)
- TGFBR3 (transforming growth factor beta receptor 3)
- THPO (thrombopoietin)
- THSD1 (thrombospondin type 1 domain containing 1)
- TRIM63 (tripartite motif containing 63)
- WFS1 (wolframin ER transmembrane glycoprotein)

Phenotype: Stroke
Sudden impairment of blood flow to a part of the brain due to occlusion or rupture of an artery to the brain.
Identifier: HP:0001297
Synonyms: Cerebral vascular events; Cerebrovascular accident
Parent terms: is a Abnormal cerebral vascular morphology
Child terms with annotated genes: Ischemic stroke (42); Transient ischemic attack (64); Stroke-like episode (32)
